Organism: Homo sapiens
Source: Enrichr library Virus-Host PPI P-HIPSTer 2020
Set type: human proteins that interact, or are predicted to interact, with a virus or viral protein
Resource: http://phipster.org/

Genes (25):
APP, BAG3, BRCA1, CD46, CD55, CSMD3, CSNK2A1, ELAVL1, FN1, GRB2, ICAM1, ITGA4, NPM1, SELP, SFN, SRC, STAT1, STAT3, VCAM1, YWHAB, YWHAE, YWHAG, YWHAH, YWHAQ, YWHAZ

Gene list: Human rhinovirus A90 1B
